Organism: Mus musculus
Source: miEAA, GO Annotations indirect mature

microRNAs (3):
- mmu-miR-301b-3p
- mmu-miR-421-3p
- mmu-miR-7b-5p

microRNA set: bone regeneration (GO:1990523)
